Relations of Homo sapiens GOLGA8EP in curated interaction databases, through Pathway Commons

GOLGA8EP interacts with ADAMTSL4 (BioGRID) [PMID 25416956]; ATF4 (BioGRID) [PMID 25416956]; BAAT (BioGRID) [PMID 25416956]; BEX3 (BioGRID) [PMID 25416956]; CBX5 (BioGRID) [PMID 25416956]; CDC5L (BioGRID) [PMID 25416956]; EPS8 (BioGRID) [PMID 25416956]; GOSR2 (BioGRID) [PMID 25416956]; HDDC3 (BioGRID) [PMID 25416956]; KCTD6 (BioGRID) [PMID 25416956]; KRT13 (BioGRID) [PMID 25416956]; KRTAP10-3 (BioGRID) [PMID 25416956]; KRTAP10-5 (BioGRID) [PMID 25416956]; KRTAP10-7 (BioGRID) [PMID 25416956]; KRTAP10-8 (BioGRID) [PMID 25416956]; MEOX2 (BioGRID) [PMID 25416956]; NMI (BioGRID) [PMID 25416956]; PDE4D (BioGRID) [PMID 25416956]; PDE4DIP (BioGRID) [PMID 25416956]; SPAG5 (BioGRID) [PMID 25416956]; STX11 (BioGRID) [PMID 25416956]; TCF4 (BioGRID) [PMID 25416956]; USHBP1 (BioGRID) [PMID 25416956]; ZNF471 (BioGRID) [PMID 25416956].